# lactoperoxidase activity

Organism: Macaca mulatta
Source: Gene Ontology annotations
Aspect: molecular function
Evidence codes: IEA electronic annotation

Catalysis of the reaction: 2 a phenolic donor + H2O2 = 2 a phenolic radical donor + 2 H2O.

Genes annotated directly (2):
- EPX (eosinophil peroxidase): enables, IEA
- LPO (lactoperoxidase): enables, IEA

Identifier: GO:0140825
Parent terms: is a peroxidase activity
